# H3K4me3_keratinocyte_hg19_1 (part 3 of 4)

Organism: Homo sapiens
Source: Harmonizome dataset ENCODE Histone Modification Site Profiles
Set type: histone modification site profile
Association: gene-histone modification site profile associations by modification of histone near gene in cell line
Measurement: histone DNA-binding by ChIP-seq

Genes, continued:
KHK, KHNYN, KHSRP, KIAA0040, KIAA0232, KIAA0319, KIAA0319L, KIAA0513, KIAA0586, KIAA0753, KIAA0825, KIAA0930, KIAA1143, KIAA1191, KIAA1328, KIAA1549, KIAA1586, KIAA1614, KIAA1958, KIAA2013, KICS2, KIDINS220, KIF11, KIF12, KIF13A,
KIF13B, KIF14, KIF15, KIF16B, KIF17, KIF18A, KIF18B, KIF1B, KIF1C, KIF20A, KIF20B, KIF21A, KIF21B, KIF22, KIF23, KIF24, KIF26A, KIF26B, KIF27, KIF2A, KIF2C, KIF3A, KIF3B, KIF3C, KIF4A,
KIF5A, KIF5B, KIF5C, KIF6, KIF7, KIF9, KIFAP3, KIFBP, KIFC2, KIN, KIRREL1, KIRREL2, KIRREL3, KIRREL3-AS3, KIT, KITLG, KIZ, KL, KLC1, KLC2, KLC3, KLC4, KLF1, KLF10, KLF11,
KLF12, KLF13, KLF14, KLF15, KLF16, KLF2, KLF4, KLF8, KLF9, KLHDC1, KLHDC10, KLHDC2, KLHDC3, KLHDC4, KLHDC8B, KLHDC9, KLHL10, KLHL11, KLHL12, KLHL13, KLHL17, KLHL18, KLHL2, KLHL20, KLHL22,
KLHL23, KLHL24, KLHL25, KLHL26, KLHL27, KLHL28, KLHL29, KLHL3, KLHL32, KLHL34, KLHL35, KLHL36, KLHL4, KLHL42, KLHL5, KLHL7, KLHL8, KLHL9, KLK10, KLK5, KLK8, KLLN, KLRG2, KMO, KMT2A,
KMT2C, KMT2D, KMT2E, KMT5A, KNDC1, KNL1, KNOP1, KNSTRN, KNTC1, KPNA1, KPNA2, KPNA3, KPNA4, KPNA5, KPNA6, KPNB1, KPTN, KRABD1, KRABD3, KRABD4, KRAS, KRCC1, KREMEN1, KREMEN2, KRI1,
KRIT1, KRR1, KRT15, KRT16, KRT17, KRT18, KRT19, KRT2, KRT222, KRT23, KRT31, KRT5, KRT6A, KRT6B, KRT7, KRT75, KRT8, KRT80, KRTCAP2, KRTCAP3, KSR1, KSR2, KTI12, KTN1, KTN1-AS1,
KXD1, KY, KYAT3, L1TD1, L2HGDH, L3HYPDH, L3MBTL1, L3MBTL2, L3MBTL3, L3MBTL4, LACC1, LACTB, LACTB2, LAD1, LAGE3, LAMA1, LAMA2, LAMA3, LAMA4, LAMA5, LAMB1, LAMB2, LAMB3, LAMB4, LAMC2,
LAMC3, LAMP1, LAMP2, LAMP3, LAMTOR1, LAMTOR2, LAMTOR3, LAMTOR4, LAMTOR5, LANCL1, LANCL2, LANCL3, LAP3, LAPTM4A, LAPTM4B, LAPTM5, LARGE1, LARGE2, LARP1, LARP1B, LARP4, LARP6, LARP7, LARS1, LARS2,
LAS1L, LASP1, LATS1, LATS2, LAYN, LBH, LBR, LBX1, LBX2, LCA5, LCA5L, LCE1C, LCLAT1, LCMT1, LCMT2, LCN2, LCOR, LCORL, LDAH, LDB1, LDHA, LDHB, LDHC, LDLRAD3, LDLRAD4,
LDLRAP1, LDOC1, LEF1, LEKR1, LEMD2, LEMD3, LENG1, LENG8, LENG9, LEO1, LEPR, LEPROT, LEPROTL1, LETM1, LETMD1, LGALS1, LGALS3, LGALS3BP, LGALS7B, LGALS8, LGALS8-AS1, LGALSL, LGI2, LGI3, LGMN,
LGR5, LGR6, LHB, LHFPL1, LHFPL2, LHFPL6, LHPP, LHX1, LHX2, LHX4, LHX6, LHX9, LIAS, LIAT1, LIF, LIG1, LIG3, LIG4, LIMA1, LIMCH1, LIMD1, LIMD2, LIMK1, LIMK2, LIMS1,
LIN37, LIN52, LIN54, LIN7A, LIN7B, LIN7C, LIN9, LINC00092, LINC00111, LINC00112, LINC00114, LINC00115, LINC00173, LINC00235, LINC00239, LINC00240, LINC00261, LINC00265, LINC00307, LINC00309, LINC00313, LINC00319, LINC00324, LINC00336, LINC00339,
LINC00460, LINC00466, LINC00467, LINC00471, LINC00472, LINC00475, LINC00479, LINC00482, LINC00511, LINC00518, LINC00526, LINC00574, LINC00612, LINC00652, LINC00685, LINC01011, LINC01465, LINC01546, LINC01547, LINC01550, LINC01555, LINC01558, LINC01588, LINC01600, LINC01621,
LINC01816, LINC01963, LINC02381, LINC02693, LINC02716, LINC02872, LINC02875, LINC02897, LINC02908, LINC02913, LINC03042, LINGO1, LINS1, LIPA, LIPG, LIPH, LIPT1, LIPT2, LITAF, LIX1L, LKAAEAR1, LLGL1, LLGL2, LLPH, LMAN1,
LMAN2, LMAN2L, LMBR1, LMBR1L, LMBRD1, LMBRD2, LMCD1, LMF2, LMLN, LMNA, LMNB1, LMNB2, LMNTD1, LMNTD2, LMO1, LMO3, LMOD1, LMTK2, LMTK3, LMX1B, LNP1, LNPEP, LNPK, LNX1, LNX2,
LOC100126784, LOC100128076, LOC100128164, LOC100128398, LOC100128531, LOC100129361, LOC100129518, LOC100129620, LOC100129917, LOC100130093, LOC100130451, LOC100130691, LOC100130950, LOC100130987, LOC100130992, LOC100131289, LOC100131347, LOC100131496, LOC100131655, LOC100132111, LOC100132215, LOC100132352, LOC100132356, LOC100132891, LOC100133091,
LOC100133315, LOC100134368, LOC100134868, LOC100192426, LOC100268168, LOC100270746, LOC100270804, LOC100272217, LOC100287015, LOC100287036, LOC100287042, LOC100287846, LOC100287944, LOC100288069, LOC100288181, LOC100288748, LOC100288842, LOC100288846, LOC100288974, LOC100289230, LOC100289361, LOC100289495, LOC100289511, LOC100289561, LOC100289650,
LOC100294362, LOC100379224, LOC100499194, LOC100499484, LOC100499489, LOC100505549, LOC100505622, LOC100505658, LOC100505666, LOC100505715, LOC100506023, LOC100506083, LOC100506178, LOC100506207, LOC100506368, LOC100506388, LOC100506469, LOC100506474, LOC100506713, LOC100506804, LOC100506844, LOC100506990, LOC100507053, LOC100507156, LOC100507217,
LOC100507250, LOC100507346, LOC100507373, LOC100507462, LOC100507501, LOC100507557, LOC100507564, LOC100507634, LOC100630918, LOC100630923, LOC100631378, LOC113230, LOC143666, LOC145783, LOC145845, LOC148413, LOC148709, LOC150776, LOC151174, LOC152225, LOC155060, LOC202181, LOC220729, LOC257396, LOC283194,
LOC283299, LOC283335, LOC283683, LOC283731, LOC283856, LOC283922, LOC284023, LOC284648, LOC284798, LOC284837, LOC284865, LOC285074, LOC285626, LOC285768, LOC286059, LOC286189, LOC286190, LOC286238, LOC339529, LOC339803, LOC339807, LOC339874, LOC344967, LOC374443, LOC375196,
LOC389247, LOC389332, LOC389705, LOC389765, LOC389906, LOC391322, LOC399815, LOC400927, LOC401052, LOC401463, LOC439994, LOC440028, LOC440173, LOC440434, LOC440461, LOC440600, LOC440700, LOC441242, LOC441666, LOC554206, LOC554223, LOC642236, LOC642361, LOC642846, LOC642852,
LOC643339, LOC643387, LOC643542, LOC643733, LOC643770, LOC643923, LOC644145, LOC644554, LOC644656, LOC644961, LOC645166, LOC645434, LOC645513, LOC646626, LOC646762, LOC646862, LOC646903, LOC646938, LOC646999, LOC647323, LOC648987, LOC652276, LOC653486, LOC653653, LOC654342,
LOC728024, LOC728084, LOC728175, LOC728323, LOC728554, LOC728613, LOC728730, LOC728739, LOC728743, LOC728752, LOC728819, LOC729506, LOC729609, LOC730101, LOC730102, LOC730668, LOC81691, LOC91450, LOC93622, LOH12CR2, LONP1, LONP2, LONRF1, LONRF3, LOX,
LOXL1, LOXL2, LOXL3, LOXL4, LPAR1, LPAR2, LPAR3, LPAR5, LPCAT1, LPCAT2, LPCAT3, LPCAT4, LPGAT1, LPIN1, LPIN2, LPIN3, LPP, LPP-AS2, LPXN, LRAT, LRATD1, LRATD2, LRBA, LRCH1, LRCH3,
LRCH4, LRFN2, LRFN3, LRFN4, LRFN5, LRG1, LRGUK, LRIF1, LRIG1, LRIG2, LRP1, LRP10, LRP11, LRP12, LRP1B, LRP2, LRP3, LRP4, LRP5, LRP6, LRP8, LRPAP1, LRPPRC, LRR1, LRRC1,
LRRC10B, LRRC14, LRRC2, LRRC20, LRRC23, LRRC24, LRRC26, LRRC27, LRRC28, LRRC3, LRRC32, LRRC34, LRRC37A3, LRRC4, LRRC40, LRRC41, LRRC42, LRRC45, LRRC46, LRRC47, LRRC49, LRRC4C, LRRC56, LRRC57, LRRC58,
LRRC59, LRRC61, LRRC71, LRRC73, LRRC75B, LRRC8B, LRRC8C, LRRC8C-DT, LRRC8D, LRRC8E, LRRCC1, LRRFIP1, LRRFIP2, LRRIQ1, LRRIQ3, LRRK1, LRRK2, LRRN1, LRRN2, LRRN4, LRRN4CL, LRRTM3, LRSAM1, LRTOMT, LRWD1,
LSG1, LSM1, LSM10, LSM11, LSM12, LSM14A, LSM14B, LSM3, LSM4, LSM5, LSM6, LSM7, LSR, LSS, LTA4H, LTAP1, LTB4R, LTB4R2, LTBP1, LTBP2, LTBP3, LTBR, LTC4S, LTK, LTN1,
LTO1, LTV1, LUC7L, LUC7L2, LUC7L3, LURAP1, LURAP1L, LUZP1, LUZP2, LUZP6, LVRN, LXN, LY6E, LY6E-DT, LY6K, LY75, LY75-CD302, LY96, LYAR, LYG2, LYL1, LYN, LYNX1, LYPD1, LYPD3,
LYPD5, LYPD6, LYPD6B, LYPLA1, LYPLA2, LYPLAL1, LYRM2, LYRM4, LYRM7, LYRM9, LYSMD1, LYSMD2, LYSMD3, LYSMD4, LYST, LZIC, LZTFL1, LZTR1, M1AP, M6PR, MAB21L1, MAB21L3, MACC1, MACF1, MACIR,
MACROD1, MACROD2, MACROH2A1, MACROH2A2, MAD1L1, MAD2L1, MAD2L1BP, MAD2L2, MADD, MAEA, MAF, MAF1, MAFA, MAFB, MAFF, MAFG, MAFG-AS1, MAFK, MAGEB10, MAGED1, MAGED2, MAGEE1, MAGEE2, MAGEF1, MAGEH1,
MAGI1, MAGI2, MAGI2-AS3, MAGI3, MAGIX, MAGOH, MAGOHB, MAGT1, MAIP1, MAK, MAK16, MAL, MAL2, MALL, MALSU1, MALT1, MAMDC2, MAML1, MAML3, MAMLD1, MAMSTR, MAN1A1, MAN1A2, MAN1B1, MAN1C1,
MAN2A1, MAN2A2, MAN2B1, MAN2B2, MAN2C1, MANBA, MANBAL, MANEA, MANEAL, MANSC1, MANSC4, MAOA, MAOB, MAP10, MAP1A, MAP1B, MAP1LC3B, MAP1LC3B2, MAP1LC3C, MAP1S, MAP2, MAP2K1, MAP2K2, MAP2K3, MAP2K5,
MAP2K6, MAP2K7, MAP3K10, MAP3K11, MAP3K12, MAP3K13, MAP3K14, MAP3K15, MAP3K21, MAP3K3, MAP3K4, MAP3K5, MAP3K6, MAP3K7, MAP3K8, MAP3K9, MAP4, MAP4K1, MAP4K2, MAP4K3, MAP4K4, MAP4K5, MAP6, MAP6D1, MAP7,
MAP7D2, MAP9, MAPDA, MAPK1, MAPK11, MAPK12, MAPK13, MAPK14, MAPK15, MAPK1IP1L, MAPK3, MAPK4, MAPK6, MAPK7, MAPK8IP1, MAPK8IP3, MAPK9, MAPKAP1, MAPKAPK2, MAPKAPK3, MAPKAPK5, MAPKAPK5-AS1, MAPRE1, MAPRE2, MAPRE3,
MAPT, MARCHF1, MARCHF2, MARCHF3, MARCHF4, MARCHF5, MARCHF6, MARCHF7, MARCHF8, MARCHF9, MARCKS, MARCKSL1, MARF1, MARK1, MARK2, MARK2P9, MARK3, MARK4, MARS1, MARS2, MARVELD2, MARVELD3, MAST1, MAST2, MAST4,
MASTL, MAT1A, MAT2A, MATCAP1, MATCAP2, MATN2, MATN3, MATR3, MAU2, MAVS, MAX, MAZ, MB21D2, MBD1, MBD2, MBD3, MBD4, MBD5, MBD6, MBIP, MBLAC1, MBLAC2, MBNL1, MBNL3, MBOAT1,
MBOAT2, MBOAT7, MBP, MBTD1, MBTPS1, MBTPS2, MC1R, MC4R, MC5R, MCAM, MCAT, MCC, MCCC1, MCCC2, MCEE, MCF2L, MCF2L-AS1, MCF2L2, MCFD2, MCHR2, MCIDAS, MCM10, MCM2, MCM3, MCM3AP,
MCM3AP-AS1, MCM4, MCM5, MCM6, MCM7, MCM8, MCMBP, MCMDC2, MCOLN1, MCOLN2, MCOLN3, MCPH1, MCRIP1, MCRIP2, MCRS1, MCTP1, MCTS1, MCTS2, MCU, MCUB, MCUR1, MDFI, MDFIC, MDGA1, MDGA2,
MDH1, MDH1B, MDH2, MDK, MDM2, MDM4, MDN1, MDP1, ME1, ME2, ME3, MEA1, MEAF6, MECOM, MECP2, MECR, MED1, MED10, MED11, MED12, MED12L, MED13, MED13L, MED14, MED15,
MED16, MED17, MED18, MED19, MED20, MED21, MED22, MED23, MED24, MED25, MED26, MED27, MED28, MED29, MED30, MED4, MED6, MED7, MED8, MED9, MEDAG, MEF2A, MEF2D, MEG3, MEGF10,
MEGF11, MEGF8, MEIG1, MEIS1, MELK, MELTF, MELTF-AS1, MEMO1, MEN1, MEPCE, MERTK, MESD, MESP1, MESP2, MEST, MESTIT1, METAP1, METAP1D, METAP2, METRN, METRNL, METTL1, METTL13, METTL14, METTL15,
METTL16, METTL17, METTL18, METTL21A, METTL22, METTL23, METTL24, METTL25, METTL25B, METTL26, METTL2A, METTL2B, METTL3, METTL4, METTL5, METTL6, METTL8, METTL9, MEX3A, MEX3B, MEX3C, MEX3D, MFAP1, MFAP2, MFAP3,
MFAP3L, MFAP5, MFF, MFGE8, MFHAS1, MFN1, MFN2, MFSD1, MFSD11, MFSD12, MFSD2B, MFSD6, MFSD8, MGA, MGARP, MGAT1, MGAT2, MGAT4A, MGAT4B, MGAT5B, MGC16275, MGC2889, MGC45800, MGC72080, MGME1,
MGMT, MGRN1, MGST1, MGST2, MGST3, MIA3, MIAT, MIB1, MIB2, MICAL1, MICAL2, MICAL3, MICALL2, MICOS10, MICOS10-NBL1, MICOS13, MICU1, MICU2, MICU3, MID1, MID2, MIDEAS, MIDN, MIEF1, MIEF2,
MIEN1, MIER1, MIER2, MIER3, MIF, MIF4GD, MIGA1, MIGA2, MIIP, MIMS1, MIMS2, MINAR1, MINDY1, MINDY2, MINDY3, MINDY4, MINK1, MINPP1, MIOS, MIPEP, MIPOL1, MIR100HG, MIR10A, MIR1181, MIR1182,
MIR1204, MIR1224, MIR1234, MIR1244-2, MIR1244-3, MIR1248, MIR1258, MIR125B1, MIR1260B, MIR1276, MIR1281, MIR1282, MIR1284, MIR129-2, MIR1292, MIR1305, MIR130B, MIR132, MIR133A1, MIR135B, MIR137, MIR141, MIR1470, MIR148A, MIR152,
MIR153-1, MIR1538, MIR155HG, MIR17, MIR17HG, MIR181A2HG, MIR18A, MIR1908, MIR190B, MIR191, MIR1915, MIR1915HG, MIR193A, MIR193B, MIR19A, MIR200C, MIR203A, MIR203B, MIR205, MIR205HG, MIR20A, MIR21, MIR210, MIR210HG, MIR2110,
MIR2116, MIR2117, MIR212, MIR22, MIR2276, MIR2277, MIR22HG, MIR2682, MIR26B, MIR2861, MIR301A, MIR301B, MIR3064, MIR30A, MIR30B, MIR3115, MIR3124, MIR3128, MIR3131, MIR3134, MIR3143, MIR3150A, MIR3150B, MIR3153, MIR3165,
MIR3175, MIR3178, MIR3180-3, MIR3180-4, MIR3180-5, MIR3184, MIR3188, MIR3189, MIR3193, MIR3197, MIR3199-1, MIR3199-2, MIR320A, MIR330, MIR345, MIR34B, MIR34C, MIR3610, MIR3613, MIR3615, MIR3621, MIR3646, MIR3649, MIR3650, MIR3651,
MIR3652, MIR3654, MIR3655, MIR3656, MIR3661, MIR3663, MIR3665, MIR3678, MIR3684, MIR375, MIR378D2, MIR3913-1, MIR3913-2, MIR3917, MIR3928, MIR3936HG, MIR3939, MIR3944, MIR3960, MIR3973, MIR3978, MIR423, MIR424, MIR425, MIR4256,
MIR4276, MIR4279, MIR4281, MIR4311, MIR4322, MIR4323, MIR4325, MIR4426, MIR4434, MIR4439, MIR4441, MIR4442, MIR4449, MIR4453, MIR4453HG, MIR4466, MIR4469, MIR4470, MIR4479, MIR4482, MIR4488, MIR4489, MIR4492, MIR4497, MIR449C,
MIR4500HG, MIR4515, MIR4516, MIR4519, MIR4520-1, MIR4520-2, MIR4522, MIR4523, MIR4526, MIR4529, MIR4530, MIR4536-1, MIR4633, MIR4634, MIR4636, MIR4638, MIR4645, MIR4646, MIR4651, MIR4657, MIR4658, MIR4664, MIR4665, MIR4674, MIR4678,
MIR4680, MIR4683, MIR4687, MIR4692, MIR4707, MIR4710, MIR4716, MIR4724, MIR4727, MIR4733, MIR4734, MIR4738, MIR4741, MIR4754, MIR4757, MIR4761, MIR4767, MIR4774, MIR4781, MIR4783, MIR4784, MIR4787, MIR4790, MIR4792, MIR4795,
MIR484, MIR497, MIR497HG, MIR503, MIR5047, MIR548AD, MIR550A1, MIR550B1, MIR554, MIR564, MIR574, MIR575, MIR583, MIR589, MIR596, MIR611, MIR615, MIR618, MIR632, MIR636, MIR638, MIR639, MIR642B, MIR646HG, MIR648,
MIR658, MIR659, MIR661, MIR663A, MIR663B, MIR718, MIR760, MIR762, MIR9-1, MIR9-2, MIR92B, MIR933, MIR935, MIR942, MIR99AHG, MIRLET7A2, MIRLET7I, MIS12, MIS18A, MIS18BP1, MISO1, MISP, MITD1, MITF, MIX23,
MIXL1, MKI67, MKKS, MKLN1, MKNK1, MKNK2, MKRN1, MKRN2, MKRN3, MKS1, MKX, MLEC, MLF1, MLF2, MLH1, MLH3, MLKL, MLLT1, MLLT10, MLLT10P1, MLLT11, MLLT3, MLLT6, MLNR, MLPH,
MLST8, MLX, MLXIP, MLXIPL, MLYCD, MMAA, MMAB, MMACHC, MMADHC, MMD, MME, MMGT1, MMP1, MMP11, MMP14, MMP15, MMP16, MMP17, MMP19, MMP2, MMP24, MMP25, MMP28, MMP3, MMP7,
MMP9, MMRN2, MMS19, MMS22L, MMUT, MN1, MNAT1, MND1, MNMIP1, MNS1, MNT, MNX1, MOAP1, MOB1A, MOB1B, MOB2, MOB3A, MOB3C, MOB4, MOCOS, MOCS1, MOCS2, MOCS3, MOGAT1, MOGAT3,
MOGS, MOK, MON1A, MON1B, MON2, MORC2, MORC2-AS1, MORC3, MORC4, MORF4L1, MORF4L2, MORN1, MORN2, MORN4, MORN5, MOS, MOSMO, MOSPD1, MOSPD2, MOSPD3, MOV10, MOXD1, MPC1, MPC2, MPDU1,
MPG, MPHOSPH10, MPHOSPH6, MPHOSPH8, MPI, MPLKIP, MPND, MPP1, MPP2, MPP3, MPP4, MPPE1, MPPED2, MPRIP, MPST, MPV17, MPV17L, MPV17L2, MPZL1, MPZL2, MPZL3, MR1, MRAP2, MRAS, MRC2,
MRE11, MREG, MRFAP1, MRFAP1L1, MRGBP, MRGPRX1, MRI1, MRM1, MRM2, MRM3, MRNIP, MROH8, MRPL1, MRPL10, MRPL11, MRPL12, MRPL13, MRPL14, MRPL15, MRPL16, MRPL17, MRPL18, MRPL19, MRPL2, MRPL20,
MRPL21, MRPL22, MRPL23, MRPL24, MRPL27, MRPL28, MRPL3, MRPL30, MRPL32, MRPL33, MRPL34, MRPL35, MRPL36, MRPL37, MRPL38, MRPL39, MRPL4, MRPL40, MRPL41, MRPL42, MRPL43, MRPL44, MRPL45, MRPL45P2, MRPL46,
MRPL47, MRPL48, MRPL49, MRPL50, MRPL51, MRPL52, MRPL53, MRPL54, MRPL55, MRPL57, MRPL58, MRPL9, MRPS10, MRPS11, MRPS12, MRPS14, MRPS15, MRPS16, MRPS17, MRPS18A, MRPS18C, MRPS2, MRPS21, MRPS22, MRPS23,
MRPS24, MRPS25, MRPS26, MRPS27, MRPS28, MRPS30, MRPS31, MRPS33, MRPS34, MRPS35, MRPS5, MRPS6, MRPS7, MRPS9, MRRF, MRS2, MRTFA, MRTFB, MRTO4, MSANTD2, MSANTD3, MSANTD4, MSC, MSGN1, MSH2,
MSH3, MSH6, MSI2, MSL1, MSL2, MSL3, MSL3B, MSMO1, MSN, MSRA, MSRB1, MSRB2, MSRB3, MST1, MST1L, MST1P2, MST1R, MSTO1, MSTO2P, MSX1, MSX2, MSX2P1, MT1A, MT1DP, MT1E,
MT1F, MT1G, MT1H, MT1L, MT1M, MT1X, MT2A, MT3, MTA1, MTA2, MTA3, MTAP, MTARC1, MTARC2, MTBP, MTCH1, MTCH2, MTCP1, MTDH, MTERF1, MTERF2, MTERF3, MTERF4, MTF1, MTF2,
MTFMT, MTFP1, MTFR1, MTFR1L, MTFR2, MTG1, MTG2, MTHFD1, MTHFD1L, MTHFD2, MTHFD2L, MTHFR, MTHFS, MTHFSD, MTIF2, MTIF3, MTM1, MTMR1, MTMR10, MTMR11, MTMR12, MTMR14, MTMR2, MTMR3, MTMR4,
MTMR6, MTMR7, MTMR8, MTMR9, MTMR9LP, MTNAP1, MTNR1A, MTNR1B, MTO1, MTOR, MTPAP, MTPN, MTR, MTRES1, MTREX, MTRF1, MTRF1L, MTRFR, MTRNR2L3, MTRR, MTSS1, MTSS2, MTTP, MTURN, MTUS1,
MTX1, MTX2, MTX3, MUC1, MUC15, MUCL3, MUL1, MUM1, MUS81, MUTYH, MVB12A, MVB12B, MVD, MVK, MVP, MX1, MXD1, MXD3, MXD4, MXRA5, MXRA7, MYADM, MYB, MYBBP1A, MYBL1,
MYBL2, MYBPC2, MYC, MYCBP, MYCBP2, MYCBPAP, MYCL, MYCN, MYCNOS, MYD88, MYDGF, MYEF2, MYG1, MYH10, MYH11, MYH16, MYH7B, MYH9, MYL12A, MYL5, MYL6, MYL6B, MYL9, MYLIP, MYLK,
MYLK-AS1, MYNN, MYO10, MYO15B, MYO18A, MYO19, MYO1C, MYO1D, MYO1G, MYO3A, MYO5A, MYO5B, MYO5C, MYO6, MYO7A, MYO9A, MYO9B, MYOCD, MYOF, MYOM2, MYOM3, MYORG, MYPN, MYPOP, MYRF,
MYRIP, MYSM1, MYZAP, MZF1, MZT1, MZT2A, MZT2B, N4BP1, N4BP2, N4BP2L1, N4BP2L2, N4BP3, NAA10, NAA15, NAA16, NAA20, NAA25, NAA30, NAA35, NAA38, NAA40, NAA50, NAA60, NAA80, NAAA,
NAALAD2, NAB1, NAB2, NABP2, NACA, NACA4P, NACAD, NACC1, NACC2, NADK, NADK2, NADSYN1, NAE1, NAF1, NAGA, NAGK, NAGPA, NAGS, NAIF1, NALCN, NALF1, NALF2, NAMPT, NANOS1, NANP,
NANS, NAP1L1, NAP1L2, NAP1L3, NAP1L4, NAP1L5, NAPB, NAPEPLD, NAPG, NARF, NARS1, NARS2, NASP, NAT10, NAT14, NAT9, NATD1, NAV1, NAXD, NAXE, NBAS, NBEA, NBEAL1, NBEAL2, NBN,
NBPF1, NBPF15, NBPF3, NBR1, NBR2, NCALD, NCAM1, NCAM2, NCAPD2, NCAPD3, NCAPG, NCAPG2, NCAPH, NCAPH2, NCBP1, NCBP2, NCBP3, NCDN, NCEH1, NCF2, NCK1, NCK2, NCKAP1, NCKAP5, NCKAP5L,
NCKIPSD, NCLN, NCMAP, NCOA2, NCOA3, NCOA4, NCOA5, NCOA6, NCOA7, NCOR1, NCOR2, NCR3LG1, NCRUPAR, NCS1, NCSTN, NDC1, NDC80, NDE1, NDEL1, NDFIP1, NDNF, NDOR1, NDP, NDRG1, NDRG2,
NDRG3, NDRG4, NDST2, NDST3, NDUFA1, NDUFA10, NDUFA11, NDUFA12, NDUFA13, NDUFA2, NDUFA3, NDUFA5, NDUFA6, NDUFA7, NDUFA8, NDUFA9, NDUFAB1, NDUFAF2, NDUFAF3, NDUFAF4, NDUFAF5, NDUFAF6, NDUFAF7, NDUFAF8, NDUFB1,
NDUFB11, NDUFB2, NDUFB3, NDUFB4, NDUFB5, NDUFB6, NDUFB7, NDUFB8, NDUFB9, NDUFC1, NDUFC2, NDUFC2-KCTD14, NDUFS1, NDUFS2, NDUFS3, NDUFS4, NDUFS5, NDUFS6, NDUFS7, NDUFS8, NDUFV1, NDUFV2, NDUFV3, NEAT1, NEBL,
NECAB1, NECAB3, NECAP1, NECAP2, NECTIN1, NECTIN2, NECTIN3, NECTIN3-AS1, NECTIN4, NEDD1, NEDD4, NEDD4L, NEDD8, NEDD8-MDP1, NEFL, NEFM, NEGR1, NEIL1, NEIL2, NEIL3, NEK1, NEK10, NEK11, NEK2, NEK3,
NEK4, NEK5, NEK6, NEK7, NEK8, NEK9, NELFA, NELFB, NELFCD, NEMF, NENF, NEO1, NES, NET1, NETO1, NETO2, NEU1, NEU3, NEURL1B, NEURL2, NEURL3, NEURL4, NEUROD1, NEUROG1, NEUROG2,
NEXMIF, NEXN, NF1, NF2, NFAT5, NFATC1, NFATC2, NFATC2IP, NFATC3, NFATC4, NFE2, NFE2L2, NFIC, NFIL3, NFIX, NFKB1, NFKB2, NFKBIA, NFKBIB, NFKBID, NFKBIE, NFKBIL1, NFKBIZ, NFRKB, NFS1,
NFU1, NFXL1, NFYA, NFYB, NFYC, NGB, NGDN, NGF, NGFR, NGLY1, NGRN, NHEJ1, NHLRC1, NHLRC2, NHLRC3, NHP2, NHS, NHSL1, NHSL1-AS1, NHSL2, NHSL3, NIBAN1, NIBAN2, NICN1, NICOL1,
NID1, NID2, NIF3L1, NIM1K, NIN, NINJ1, NINJ2, NINL, NIP7, NIPA1, NIPA2, NIPAL1, NIPAL2, NIPAL3, NIPBL, NIPSNAP1, NIPSNAP2, NIPSNAP3A, NIPSNAP3B, NISCH, NIT1, NIT2, NKAIN1, NKAIN2, NKAIN4,
NKAP, NKAPD1, NKAPL, NKAPP1, NKD1, NKIRAS1, NKIRAS2, NKRF, NKTR, NKX1-2, NKX2-1, NKX2-2, NKX2-6, NKX2-8, NKX3-1, NKX3-2, NKX6-1, NKX6-3, NLE1, NLGN1, NLGN3, NLK, NLN, NLRP1, NLRP10,
NLRP14, NLRP2, NLRX1, NMB, NMD3, NME1, NME1-NME2, NME2, NME3, NME4, NME6, NME7, NME9, NMI, NMNAT1, NMNAT2, NMNAT3, NMRAL1, NMRAL2P, NMRK1, NMT1, NMT2, NMU, NMUR2, NNMT,
NNT, NOA1, NOB1, NOC2L, NOC3L, NOC4L, NOCT, NOD1, NOD2, NODAL, NOG, NOL10, NOL11, NOL12, NOL3, NOL4, NOL4L, NOL6, NOL7, NOL8, NOL9, NOLC1, NOM1, NOMO2, NONO,
NOP10, NOP14, NOP14-AS1, NOP16, NOP2, NOP53, NOP56, NOP58, NOP9, NOPCHAP1, NOS1, NOS1AP, NOSIP, NOTCH1, NOTCH2, NOTCH2NLA, NOTCH3, NOTO, NOVA1, NOX5, NOXA1, NOXO1, NPAS1, NPAS2, NPAS3,
NPAT, NPBWR1, NPC1, NPC2, NPDC1, NPEPPS, NPHP1, NPHP3, NPHP3-ACAD11, NPHP3-AS1, NPHP4, NPL, NPLOC4, NPM1, NPM2, NPM3, NPNT, NPPC, NPR1, NPR2, NPR3, NPRL2, NPRL3, NPTN, NPTX1,
NPTX2, NPY, NPY1R, NPY4R, NPY5R, NQO1, NQO2, NR1D1, NR1D2, NR1H2, NR1H3, NR2C1, NR2C2, NR2C2AP, NR2E1, NR2F1, NR2F6, NR3C1, NR3C2, NR4A1, NR4A2, NR4A3, NR5A2, NR6A1, NRADDP,
NRARP, NRAS, NRBF2, NRBP1, NRBP2, NRCAM, NRDC, NRDE2, NRF1, NRG1, NRG2, NRG4, NRGN, NRIP1, NRIP3, NRK, NRN1, NRON, NRP1, NRP2, NRROS, NRSN2, NRXN2, NSA2, NSD1,
NSDHL, NSFL1C, NSG1, NSL1, NSMAF, NSMCE1, NSMCE2, NSMCE3, NSMCE4A, NSMF, NSRP1, NSUN2, NSUN3, NSUN4, NSUN5, NSUN5P2, NSUN6, NSUN7, NT5C, NT5C2, NT5C3A, NT5C3B, NT5DC1, NT5DC2, NT5DC3,
NT5M, NTAN1, NTF3, NTF4, NTHL1, NTMT1, NTN1, NTN4, NTNG1, NTNG2, NTPCR, NTRK1, NTRK2, NTRK3, NTSR1, NTSR2, NUAK1, NUB1, NUBP1, NUBP2, NUBPL, NUCB1, NUCB2, NUCKS1, NUCLEOLIN,
NUDC, NUDCD1, NUDCD2, NUDCD3, NUDT1, NUDT10, NUDT11, NUDT12, NUDT13, NUDT14, NUDT15, NUDT16, NUDT16L1, NUDT16L2P, NUDT17, NUDT18, NUDT19, NUDT2, NUDT21, NUDT22, NUDT3, NUDT4, NUDT4B, NUDT5, NUDT6,
NUDT7, NUDT8, NUDT9, NUF2, NUFIP1, NUFIP2, NUMA1, NUMB, NUMBL, NUP107, NUP133, NUP153, NUP155, NUP160, NUP188, NUP205, NUP210, NUP214, NUP35, NUP37, NUP42, NUP43, NUP50, NUP54, NUP58,
NUP62, NUP62CL, NUP85, NUP88, NUP93, NUP98, NUPR1, NUS1, NUSAP1, NUTF2, NVL, NXF1, NXN, NXNL2, NXPE3, NXPH2, NXPH3, NXPH4, NXT1, NXT2, NYAP1, NYNRIN, OAF, OARD1, OAS1,
OAS2, OAS3, OASL, OAZ1, OAZ2, OAZ3, OBI1, OBSL1, OCEL1, OCIAD1, OCIAD2, OCLN, OCRL, ODAD1, ODAD2, ODAD3, ODAPH, ODC1, ODF2, ODF2L, ODR4, OFD1, OGA, OGDH, OGDHL,
OGFOD1, OGFOD2, OGFOD3, OGFR, OGFRL1, OGG1, OGT, OIP5, OIP5-AS1, OLA1, OLFML2A, OLFML2B, OLFML3, OLIG1, OLMALINC, OMA1, ONECUT1, ONECUT2, OOEP, OPA1, OPA3, OPHN1, OPLAH, OPN3, OPN5,
OPRK1, OPRL1, OPTN, OR7E91P, ORAI1, ORAI2, ORAI3, ORC1, ORC2, ORC3, ORC4, ORC5, ORC6, ORMDL1, ORMDL2, ORMDL3, OS9, OSBP, OSBP2, OSBPL10, OSBPL11, OSBPL1A, OSBPL2, OSBPL3, OSBPL5,
OSBPL6, OSBPL7, OSBPL8, OSBPL9, OSCP1, OSER1, OSGEP, OSGEPL1, OSGIN1, OSGIN2, OSMR, OSR1, OSR2, OST4, OSTC, OSTF1, OSTM1, OTOP2, OTUB1, OTUB2, OTUD1, OTUD3, OTUD4, OTUD5, OTUD6B,
OTUD7B, OTULIN, OTULINL, OTX1, OVCA2, OVOL1, OVOL2, OXA1L, OXCT1, OXCT2, OXGR1, OXLD1, OXNAD1, OXR1, OXSM, OXSR1, OXT, OXTR, P2RX4, P2RX5, P2RX5-TAX1BP3, P2RX6, P2RX6P, P2RX7, P2RY1,
P2RY13, P2RY2, P3H1, P3H3, P3H4, P4HA1, P4HA2, P4HA3, P4HB, P4HTM, PA2G4, PA2G4P4, PAAF1, PABIR1, PABIR2, PABIR3, PABPC1, PABPC1L, PABPC4, PABPC4L, PABPN1, PACRG, PACRGL, PACS1, PACS2,
PACSIN1, PACSIN2, PACSIN3, PADI2, PAF1, PAFAH1B1, PAFAH1B2, PAFAH1B3, PAFAH2, PAG1, PAGR1, PAH, PAICS, PAIP1, PAIP2, PAIP2B, PAK1, PAK1IP1, PAK2, PAK4, PAK5, PAK6-AS1, PALB2, PALD1, PALM2AKAP2,
PALMD, PALS1, PALS2, PAM, PAM16, PAMR1, PAN2, PAN3, PAN3-AS1, PANK1, PANK2, PANK3, PANK4, PANX1, PANX2, PAOX, PAPOLA, PAPOLG, PAPPA, PAPSS1, PAPSS2, PAQR3, PAQR4, PAQR5, PAQR8,
PAQR9, PARD3, PARD3B, PARD6A, PARD6B, PARD6G, PARG, PARK7, PARL, PARM1, PARN, PARP1, PARP10, PARP11, PARP14, PARP15, PARP16, PARP2, PARP3, PARP4, PARP6, PARP8, PARP9, PARPBP, PARS2
